# mitochondrial DNA depletion syndrome 15

Organism: Rattus norvegicus
Source: Rat Genome Database disease ontology annotations
Evidence codes: ISO sequence orthology

A mitochondrial DNA depletion syndrome that is characterized by severe intrauterine growth restriction, neonatal-onset hypoglycemia and liver dysfunction, mitochondrial DNA depletion in liver and skeletal muscle, and abnormal mitochondrial morphology observed in skeletal muscle and has material basis in homozygous mutation in the TFAM gene on chromosome 10q21.

Genes annotated directly (1):
- Tfam (transcription factor A, mitochondrial): ISO from OMIM; ISO from ClinVar PMID:25741868

Identifier: DOID:0080337
Synonyms: mitochondrial DNA depletion syndrome 15 (hepatocerebral type); MTDPS15; TFAM-related condition
Parent terms: is a autosomal recessive disease; is a mitochondrial DNA depletion syndrome; is a hepatic encephalopathy; is a mitochondrial myopathy
